unfolded protein response variant WBPhenotype:0001719
Caenorhabditis elegans, WormEnrichr library RNAi Phenotypes WormBase 2018

Set type: genes associated with a phenotype

Genes (19):
atfs-1, cdc-48.1, cdc-48.2, cox-5B, cup-2, der-2, ero-1, hsp-6, hsp-60, hsp-75, ire-1, nduf-7, pek-1, phb-2, pifk-1B, rpl-36, sel-1, spg-7, xbp-1
